cis-regulatory region sequence-specific DNA binding (GO:0000987)
Mus musculus, miEAA, GO Annotations indirect mature

microRNAs (214):
mmu-miR-466l-3p, mmu-miR-712-5p, mmu-miR-362-3p, mmu-miR-351-5p, mmu-miR-467g, mmu-miR-717, mmu-miR-344f-3p, mmu-miR-1897-5p, mmu-miR-10b-5p, mmu-miR-3089-5p, mmu-miR-466p-5p, mmu-miR-30a-5p, mmu-miR-669k-3p, mmu-miR-1198-3p, mmu-miR-93-5p, mmu-miR-466m-3p, mmu-miR-499-5p, mmu-miR-466d-3p, mmu-miR-297b-5p, mmu-miR-202-3p, mmu-miR-741-3p, mmu-miR-1187, mmu-miR-465b-5p, mmu-miR-568, mmu-miR-2861,
mmu-miR-139-3p, mmu-miR-219a-5p, mmu-miR-20a-5p, mmu-miR-223-3p, mmu-miR-590-3p, mmu-miR-1933-3p, mmu-miR-34b-5p, mmu-miR-126a-3p, mmu-miR-24-3p, mmu-miR-449a-5p, mmu-miR-3470a, mmu-miR-301b-3p, mmu-miR-344c-3p, mmu-miR-23b-3p, mmu-miR-142a-5p, mmu-miR-675-3p, mmu-miR-362-5p, mmu-miR-466j, mmu-miR-204-5p, mmu-miR-466o-3p, mmu-miR-410-3p, mmu-miR-876-5p, mmu-miR-673-3p, mmu-miR-1912-3p, mmu-miR-27a-3p,
mmu-miR-466c-3p, mmu-miR-1195, mmu-miR-466m-5p, mmu-miR-140-5p, mmu-miR-377-3p, mmu-miR-470-5p, mmu-miR-26a-5p, mmu-miR-1264-3p, mmu-miR-511-3p, mmu-miR-148a-3p, mmu-miR-125a-5p, mmu-miR-3082-3p, mmu-miR-485-5p, mmu-miR-654-5p, mmu-miR-484, mmu-miR-1197-3p, mmu-miR-26b-5p, mmu-miR-375-3p, mmu-miR-3091-5p, mmu-miR-466l-5p, mmu-miR-344g-3p, mmu-miR-298-5p, mmu-miR-23b-5p, mmu-miR-802-5p, mmu-miR-3965,
mmu-miR-5127, mmu-miR-145a-5p, mmu-miR-106a-5p, mmu-miR-5135, mmu-miR-290a-5p, mmu-miR-339-5p, mmu-miR-122-5p, mmu-miR-452-3p, mmu-let-7c-5p, mmu-miR-451a, mmu-miR-10a-5p, mmu-miR-129-5p, mmu-miR-653-5p, mmu-miR-369-3p, mmu-miR-155-5p, mmu-miR-5112, mmu-miR-466f-3p, mmu-miR-466q, mmu-miR-1929-5p, mmu-miR-677-5p, mmu-miR-743b-3p, mmu-miR-465a-5p, mmu-miR-3101-5p, mmu-miR-703, mmu-miR-466h-5p,
mmu-miR-467f, mmu-miR-340-5p, mmu-miR-7a-5p, mmu-miR-669m-3p, mmu-miR-376c-3p, mmu-miR-320-3p, mmu-miR-103-3p, mmu-miR-23a-3p, mmu-miR-182-5p, mmu-miR-124-5p, mmu-miR-3065-5p, mmu-miR-186-5p, mmu-miR-1936, mmu-miR-29c-3p, mmu-miR-106b-5p, mmu-miR-327, mmu-miR-547-3p, mmu-miR-150-5p, mmu-miR-17-5p, mmu-miR-1906, mmu-miR-669m-5p, mmu-miR-136-5p, mmu-miR-665-3p, mmu-miR-324-3p, mmu-miR-211-5p,
mmu-miR-221-3p, mmu-miR-879-5p, mmu-miR-590-5p, mmu-miR-466e-5p, mmu-miR-539-3p, mmu-miR-126a-5p, mmu-miR-139-5p, mmu-miR-297a-5p, mmu-miR-344d-3p, mmu-miR-200c-3p, mmu-miR-338-3p, mmu-miR-425-5p, mmu-miR-669h-3p, mmu-miR-1b-5p, mmu-miR-429-3p, mmu-miR-5101, mmu-miR-181a-5p, mmu-miR-1198-5p, mmu-miR-673-5p, mmu-miR-27b-3p, mmu-miR-1194, mmu-miR-222-3p, mmu-miR-760-3p, mmu-miR-21a-5p, mmu-let-7a-5p,
mmu-miR-381-3p, mmu-miR-1192, mmu-miR-138-5p, mmu-miR-455-3p, mmu-miR-133a-3p, mmu-miR-201-5p, mmu-miR-292a-5p, mmu-miR-466d-5p, mmu-miR-350-3p, mmu-miR-466a-5p, mmu-miR-1894-5p, mmu-miR-709, mmu-miR-466p-3p, mmu-miR-1a-3p, mmu-miR-297c-5p, mmu-miR-20b-5p, mmu-miR-466i-3p, mmu-miR-743a-3p, mmu-miR-466n-5p, mmu-miR-466e-3p, mmu-miR-343, mmu-miR-5120, mmu-miR-149-5p, mmu-miR-1892, mmu-miR-3082-5p,
mmu-miR-3473c, mmu-miR-132-3p, mmu-miR-297b-3p, mmu-miR-125b-5p, mmu-miR-329-3p, mmu-miR-495-3p, mmu-miR-669f-3p, mmu-miR-466k, mmu-miR-7b-5p, mmu-miR-5119, mmu-miR-465c-5p, mmu-miR-804, mmu-miR-19b-3p, mmu-miR-344e-3p, mmu-miR-128-3p, mmu-miR-200b-3p, mmu-miR-466n-3p, mmu-miR-759, mmu-miR-344b-3p, mmu-miR-202-5p, mmu-miR-208a-3p, mmu-miR-30e-5p, mmu-miR-34c-5p, mmu-miR-758-3p, mmu-miR-374b-5p,
mmu-miR-9-5p, mmu-miR-1962, mmu-miR-124-3p, mmu-miR-335-3p, mmu-miR-107-3p, mmu-miR-344-3p, mmu-miR-466b-3p, mmu-let-7b-5p, mmu-miR-15a-5p, mmu-miR-342-3p, mmu-miR-1928, mmu-miR-466a-3p, mmu-miR-5114, mmu-miR-466i-5p
